Organism: Homo sapiens
Source: miEAA, NPInter mature

microRNAs (88):
- hsa-miR-208b-3p
- hsa-miR-649
- hsa-miR-194-5p
- hsa-miR-526b-3p
- hsa-miR-628-3p
- hsa-miR-378c
- hsa-miR-486-3p
- hsa-miR-513b-5p
- hsa-miR-922
- hsa-miR-26b-3p
- hsa-miR-548b-3p
- hsa-miR-208a-3p
- hsa-miR-186-3p
- hsa-miR-4280
- hsa-miR-944
- hsa-miR-548c-3p
- hsa-miR-548n
- hsa-miR-548d-3p
- hsa-miR-302c-3p
- hsa-miR-365a-3p
- hsa-miR-23c
- hsa-miR-15b-5p
- hsa-miR-616-3p
- hsa-miR-130a-3p
- hsa-miR-513a-3p
- hsa-miR-586
- hsa-miR-34a-3p
- hsa-miR-26a-2-3p
- hsa-miR-502-3p
- hsa-miR-23a-3p
- hsa-miR-624-3p
- hsa-miR-126-3p
- hsa-miR-23b-3p
- hsa-miR-10b-3p
- hsa-miR-302b-3p
- hsa-miR-501-3p
- hsa-miR-1297
- hsa-miR-219a-1-3p
- hsa-miR-559
- hsa-miR-548g-3p
- hsa-miR-16-1-3p
- hsa-miR-548j-5p
- hsa-miR-10a-3p
- hsa-miR-363-3p
- hsa-miR-579-3p
- hsa-miR-16-2-3p
- hsa-miR-876-5p
- hsa-miR-4310
- hsa-miR-136-3p
- hsa-miR-889-3p
- hsa-miR-335-3p
- hsa-miR-489-3p
- hsa-miR-601
- hsa-miR-603
- hsa-miR-4289
- hsa-miR-22-3p
- hsa-miR-548l
- hsa-miR-1271-5p
- hsa-miR-150-3p
- hsa-miR-34c-5p
- hsa-miR-532-3p
- hsa-miR-3167
- hsa-miR-32-3p
- hsa-miR-302d-3p
- hsa-miR-4320
- hsa-miR-4307
- hsa-miR-548i
- hsa-miR-449b-3p
- hsa-miR-656-3p
- hsa-miR-548w
- hsa-miR-127-3p
- hsa-miR-802
- hsa-miR-548u
- hsa-miR-1179
- hsa-miR-3145-3p
- hsa-miR-9-3p
- hsa-miR-376a-5p
- hsa-miR-557
- hsa-miR-1263
- hsa-miR-548h-5p
- hsa-miR-3163
- hsa-miR-3143
- hsa-miR-331-3p
- hsa-miR-627-5p
- hsa-miR-367-3p
- hsa-miR-449a
- hsa-miR-548a-5p
- hsa-miR-125b-2-3p

microRNA set: MDH1
